Organism: Homo sapiens
Source: Harmonizome dataset Pathway Commons Protein-Protein Interactions
Set type: interacting protein
Association: protein-protein associations from low-throughput or high-throughput protein-protein interaction data
Measurement: association by data aggregation

Genes (1248):
AAK1, ABCD3, ABCE1, ABL1, ABL2, ABLIM3, ACACA, ACADSB, ACLY, ACOT8, ACOX1, ACOX3, ACSL5, ACTA1, ACTB, ACTG1, ACTL6A, ACTN2, ACTN4, ACTR1B, ACVR1, ACVR1B, ACVR2B, ADAM28, ADCK1,
ADCY3, ADD1, ADD3, ADK, AFF4, AFG3L2, AGR2, AGRN, AHNAK, AHRR, AIFM1, AIMP1, AIMP2, AKAP5, AKAP9, AKT1, ALB, ALDH3A2, ALDH8A1, ALDOA, ALG3, ALOX5, ALPK3, ALYREF, ANAPC5,
ANAPC7, ANP32A, ANXA1, ANXA2, AP1B1, AP1G2, AP2A1, AP2A2, AP2B1, AP2M1, AP3B1, API5, APOB, AQR, ARAF, ARFGEF2, ARG1, ARHGEF10L, ARHGEF2, ARHGEF6, ARHGEF7, ASAH1, ATAD1, ATAD3A, ATAD3B,
ATF1, ATF2, ATM, ATP1A1, ATP1B3, ATP2A2, ATP2B1, ATP2B2, ATP2B3, ATP2B4, ATP5F1A, ATP5F1B, ATP5F1C, ATP5PO, ATR, ATXN2L, AURKA, AURKB, AZI2, BCAP31, BCL10, BCLAF1, BCR, BMP2K, BMPR1A,
BPNT1, BRAF, BRD3, BRD4, BTK, BUD13, BUD23, BUD31, C19orf53, C2CD5, CABP2, CACNA1A, CACNA1B, CACNA1C, CACNA1D, CACNA1E, CACNA2D2, CACNA2D3, CACNB1, CACNB2, CACNB3, CACNB4, CACNG2, CACNG3, CACNG4,
CACNG8, CAD, CALCOCO2, CALM1, CALML5, CALR, CAMK1D, CAMK2A, CAMK2B, CAMK2D, CAMKK2, CAND1, CAPRIN1, CAPZB, CAT, CATSPER1, CATSPER2, CATSPER3, CATSPER4, CATSPERB, CATSPERD, CATSPERG, CAVIN1, CCAR1, CCNH,
CCNT1, CCT2, CCT3, CCT4, CCT5, CCT6A, CCT7, CD44, CD63, CD9, CDC42, CDC42BPA, CDC5L, CDCP1, CDK1, CDK12, CDK13, CDK2, CDK3, CDK5, CDK7, CDK9, CELF1, CELF2, CFAP410,
CHAT, CHEK1, CHLSN, CHMP2A, CILK1, CIRBP, CKAP4, CKAP5, CLIC2, CLK1, CLTA, CLTC, CNGA1, CNGB1, CNP, COBLL1, COL8A1, COPA, COPB1, COPB2, COPE, COPG2, COQ8A, COX6C, CPSF1,
CPSF2, CPSF3, CPSF6, CPSF7, CPT1A, CREB1, CREM, CSDE1, CSE1L, CSK, CSNK1A1, CSNK1D, CSNK1E, CSNK1G1, CSNK1G3, CSNK2A1, CSNK2A2, CSNK2B, CST4, CSTA, CSTF1, CSTF2, CSTF3, CTNNA1, CTNNB1,
CTNND1, CTTN, CUL3, CWF19L1, CYFIP1, CYFIP2, DARS1, DAZAP1, DBR1, DCD, DCK, DCLK3, DCTPP1, DDB1, DDOST, DDR1, DDX1, DDX17, DDX18, DDX20, DDX21, DDX3X, DDX42, DDX5, DDX51,
DDX55, DDX6, DHX15, DHX16, DHX8, DHX9, DIAPH1, DIS3, DKC1, DLAT, DLG1, DLG4, DLST, DMWD, DNAJA1, DNAJC10, DNAJC13, DNM2, DOCK7, DOK1, DOK2, DPM3, DSC1, DSG1, DSP,
DST, DSTN, DTX3L, DTYMK, DYNC1H1, DYNC1I2, DYNC1LI1, DYNC1LI2, DYNLL1, DYRK1A, DYRK1B, ECPAS, EEA1, EEF1D, EEF1E1, EEF1G, EEF2, EFTUD2, EGFR, EHD1, EHHADH, EIF2AK1, EIF2AK4, EIF3A, EIF3B,
EIF3C, EIF3D, EIF3E, EIF3F, EIF3G, EIF3H, EIF3I, EIF3J, EIF3K, EIF3L, EIF3M, EIF4B, EIF4G1, EIF4H, ELAVL1, EMG1, ENO1, EPB41L1, EPCAM, EPHA7, EPHB1, EPHB2, EPHB4, EPPK1, EPRS1,
ERH, ETS1, EWSR1, EXOSC10, EXOSC4, EXOSC5, EXOSC9, EZR, FAM120A, FARSA, FASN, FASTKD2, FBL, FBXO22, FCHO2, FER, FGFR1, FIP1L1, FKBP1B, FKBP8, FLG2, FLII, FLNA, FLNB, FLNC,
FRYL, FUBP1, FUBP3, FUS, FXR1, FYN, G3BP1, G3BP2, GAK, GANAB, GAPDH, GAPVD1, GCN1, GEMIN4, GEMIN5, GET3, GFPT1, GNL3, GOLGA2, GOLGB1, GPA33, GPRC5A, GRAMD1A, GRIA1, GRIA2,
GRIA3, GRIA4, GRIN1, GRIN2A, GRIN2B, GRIN2C, GRIN2D, GRWD1, GSK3A, GSK3B, GSN, GTF2B, GTF2I, GTF3C2, GYS1, H1-1, H1-10, H1-2, H1-3, H1-5, H2AC19, H2BC3, H4C6, HACD3, HADHB,
HCK, HDAC1, HDAC6, HDLBP, HEBP1, HELLS, HERC2, HIPK1, HK1, HLA-A, HMGB1, HMGB2, HMOX2, HNRNPA0, HNRNPA1, HNRNPA2B1, HNRNPA3, HNRNPAB, HNRNPC, HNRNPD, HNRNPDL, HNRNPF, HNRNPH1, HNRNPH3, HNRNPK,
HNRNPL, HNRNPLL, HNRNPM, HNRNPR, HNRNPU, HNRNPUL1, HNRNPUL2, HPSE, HRAS, HRNR, HSD17B4, HSF1, HSP90AA1, HSP90AB1, HSP90B1, HSPA1B, HSPA4, HSPA5, HSPA8, HSPA9, HSPB1, HSPD1, HSPH1, HTATSF1, HTR3A,
HTR3B, HTR3C, HTR3D, IARS1, IDS, IFNG, IFNGR1, IFNGR2, IGF1R, IGF2BP1, IGF2BP2, IGF2BP3, IGHA1, IGKC, IK, IKBKE, ILF2, ILF3, INPPL1, INSR, IPO5, IPO7, IQGAP1, IQGAP3, IQSEC1,
ITGA2, ITGA3, ITGA6, ITGAV, ITGB1, ITGB4, ITGB5, ITPR1, ITPR2, ITPR3, IWS1, JAK1, JAK2, JCAD, JUP, KARS1, KCNAB2, KCTD12, KHDRBS1, KHSRP, KIF2A, KIT, KLB, KPNA2, KPNB1,
KRAS, KRT1, KRT10, KRT13, KRT14, KRT15, KRT16, KRT17, KRT18, KRT19, KRT2, KRT4, KRT5, KRT6A, KRT6B, KRT7, KRT73, KRT77, KRT78, KRT8, KRT80, KRT9, KTN1, LAD1, LAMB2,
LAMP1, LARP1, LARP4, LARP4B, LARP7, LARS1, LAS1L, LBR, LDHA, LDHAL6A, LDHB, LGALS3BP, LIG3, LIMA1, LIMK1, LIMK2, LMNA, LMNB1, LMNB2, LPCAT2, LRPPRC, LRRC47, LRRC7, LRRK2, LSM14A,
LSM2, LSM3, LSM4, LSM6, LSM7, LSR, LYN, LYZ, LZTS2, MAGED2, MALT1, MAP1B, MAP1S, MAP2K1, MAP2K2, MAP3K11, MAP3K2, MAP3K3, MAP3K4, MAP4, MAP4K2, MAP4K5, MAPK1, MAPK10, MAPK14,
MAPK3, MAPK6, MAPK8, MAPK9, MAPRE1, MARK1, MARK2, MARK3, MARK4, MARS1, MARVELD2, MATR3, MCAM, MCM2, MCM3, MCM4, MCM6, MCM7, MCOLN1, MCOLN2, MCOLN3, MDM2, MDN1, MELK, MET,
MGME1, MIF, MIOS, MLEC, MLLT1, MMS19, MNAT1, MOGS, MPO, MRE11, MRPS23, MRPS27, MRPS9, MSH2, MSH5, MSH6, MSN, MTDH, MTHFD1, MTHFD1L, MTHFD2, MTOR, MTREX, MUC13, MVP,
MYBBP1A, MYH9, MYL1, MYL12A, MYL6, MYL6B, MYLK, MYO1A, MYO1B, MYO1C, MYO1D, MYO6, NAA38, NAP1L1, NAT1, NAT10, NCK2, NCLN, NCOA1, NCOA2, NDUFB4, NEDD8, NEFL, NEK11, NEK9,
NEURL4, NIP7, NLK, NOA1, NOB1, NOMO2, NONO, NOP2, NOP56, NPM1, NQO2, NR1H2, NR1H4, NSRP1, NSUN2, NTPCR, NTRK1, NUAK1, NUCLEOLIN, NUDT21, NUFIP2, NUMA1, NUP107, NUP133, NUP160,
NUP88, NUSAP1, NXF1, ORAI1, P2RX1, PABPC1, PABPC4, PABPN1, PAK4, PARK7, PARP1, PCBP1, PCBP2, PCNA, PDCD10, PDE4A, PDHA1, PDHB, PDIA4, PDK3, PDPK1, PDZD11, PEA15, PFKP, PGM3,
PHACTR4, PHB1, PHKG2, PIGK, PIM1, PIP, PIP4K2C, PITPNB, PKM, PKMYT1, PKN1, PKN2, PKN3, PKP2, PKP3, PLCB3, PLEC, PLK1, PLK4, PNO1, POLD1, POLD2, POLD3, POLDIP3, POLR1A,
POLR1C, POLR2A, POLR2B, POLR2C, POLR2E, PPAN, PPIA, PPL, PPM1F, PPP1R12A, PRDX1, PRKAA1, PRKAA2, PRKAB1, PRKAB2, PRKACA, PRKAG1, PRKAG2, PRKCA, PRKCB, PRKCD, PRKCQ, PRKCSH, PRKD2, PRKDC,
PRMT1, PRPF19, PRPF3, PRPF4, PRPF6, PRPF8, PRRC2A, PRRC2C, PSMA2, PSMA4, PSMA6, PSMA7, PSMB1, PSMB4, PSMC1, PSMC2, PSMC3, PSMC4, PSMC5, PSMC6, PSMD1, PSMD11, PSMD12, PSMD13, PSMD2,
PSMD3, PSMD4, PSMD5, PSMD6, PSPC1, PTBP1, PTBP3, PTCD3, PTGES2, PTGS2, PTK2, PTK2B, PTK6, PTPN18, PTTG1IP, PUF60, PUS7, PUS7L, PYCR1, PYGB, PYGL, QARS, RAB12, RAB14, RAB15,
RAB1A, RAB5C, RAB6A, RAB7A, RAC1, RAC2, RACK1, RAD50, RAN, RANBP2, RANGAP1, RARS1, RASAL3, RAVER1, RBBP7, RBM12, RBM14, RBM15, RBM19, RBM22, RBM26, RBM27, RBM39, RBM42, RBMX,
RCHY1, RDX, RECQL, RFC1, RFC2, RFC3, RFC5, RGS7, RHOB, RIPK2, RNMT, RO60, RPL10, RPL10A, RPL11, RPL12, RPL13, RPL13A, RPL14, RPL15, RPL17, RPL18, RPL18A, RPL19, RPL21,
RPL22, RPL23, RPL23A, RPL24, RPL26, RPL27, RPL27A, RPL3, RPL30, RPL31, RPL32, RPL35, RPL35A, RPL36A, RPL37, RPL37A, RPL38, RPL4, RPL5, RPL6, RPL7, RPL7A, RPL8, RPLP0, RPLP1,
RPLP2, RPN1, RPN2, RPS10, RPS11, RPS12, RPS13, RPS14, RPS15A, RPS16, RPS17, RPS18, RPS19, RPS2, RPS20, RPS21, RPS23, RPS24, RPS25, RPS26, RPS27, RPS28, RPS29, RPS3, RPS3A,
RPS4X, RPS4Y1, RPS5, RPS6, RPS6KA1, RPS6KA2, RPS6KA3, RPS6KA4, RPS6KA6, RPS7, RPS8, RPS9, RPSA, RRAD, RRAS, RRBP1, RSRC2, RSU1, RTCB, RTRAF, RUVBL1, RUVBL2, RXRA, RYR1, RYR2,
RYR3, S100A8, S100A9, SAAL1, SACK1A, SACK1H, SAMHD1, SCAF11, SDAD1, SDCBP, SEC16A, SEC61A1, SEC61A2, SENP3, SERBP1, SERPINB12, SF3A1, SF3A3, SF3B1, SF3B2, SF3B3, SF3B4, SFPQ, SFXN1, SGPL1,
SHC1, SHMT2, SIK2, SIK3, SIPA1L1, SLC10A1, SLC10A2, SLC10A6, SLC12A1, SLC12A2, SLC12A3, SLC13A1, SLC13A2, SLC13A3, SLC13A4, SLC13A5, SLC17A1, SLC1A1, SLC1A2, SLC1A3, SLC1A5, SLC1A6, SLC1A7, SLC20A1, SLC20A2,
SLC22A15, SLC22A16, SLC22A4, SLC22A5, SLC23A1, SLC23A2, SLC24A1, SLC24A2, SLC24A3, SLC24A4, SLC24A5, SLC25A1, SLC25A11, SLC25A22, SLC25A4, SLC25A5, SLC25A6, SLC28A1, SLC28A2, SLC28A3, SLC2A1, SLC2A14, SLC2A3, SLC34A1, SLC34A2,
SLC34A3, SLC38A1, SLC38A2, SLC38A3, SLC38A5, SLC3A2, SLC4A10, SLC4A8, SLC5A1, SLC5A11, SLC5A2, SLC5A3, SLC5A4, SLC5A5, SLC5A6, SLC5A7, SLC5A8, SLC5A9, SLC60A2, SLC6A1, SLC6A11, SLC6A12, SLC6A13, SLC6A14, SLC6A15,
SLC6A19, SLC6A2, SLC6A20, SLC6A3, SLC6A5, SLC6A6, SLC6A7, SLC6A8, SLC6A9, SLC7A1, SLC7A6, SLC7A7, SLC8A1, SLC8A2, SLC8A3, SLC9A1, SLC9A2, SLC9A3, SLC9A4, SLC9A5, SLC9B1, SLC9C2, SLFN5, SLIRP, SLK,
SMAD2, SMAD3, SMAD4, SMAP1, SMARCA4, SMARCAL1, SMC2, SMC4, SND1, SNRNP200, SNRNP40, SNRPA1, SNRPB2, SNRPD1, SNRPD2, SNRPD3, SNRPE, SNTB2, SNW1, SOX15, SPEG, SPNS1, SPR, SPTAN1, SPTBN1,
SPTLC1, SQSTM1, SRC, SREK1, SRI, SRP14, SRP9, SRPK1, SRPRB, SRRM2, SRRT, SRSF1, SRSF11, SRSF2, SRSF3, SRSF5, SRSF7, SSB, SSR4, ST6GAL2, STAT1, STAU1, STIM1, STK10, STK16,
STK3, STK33, STK4, STRAP, STT3B, SUB1, SUCLG2, SUMO1, SUPT4H1, SUPT5H, SURF4, SYK, SYMPK, SYN1, SYNCRIP, SYNE1, SYNGR2, TAF15, TANK, TAOK1, TAOK3, TARDBP, TBK1, TBKBP1, TCP1,
TEC, TESK2, TFAM, TFG, TFRC, TGFBR1, TGM3, TH, THOC1, THOC2, THRAP3, TIAM1, TMED10, TMED2, TMED9, TMEM33, TMEM94, TMX1, TNFRSF14, TNIK, TNK1, TNK2, TNPO1, TNPO3, TOMM34,
TOMM70, TOR1AIP1, TP53, TP53BP1, TPCN1, TPCN2, TPR, TRAP1, TRDN, TRIM21, TRIM25, TRIM28, TRIM29, TRMT112, TRMT2A, TRMT6, TRMT61A, TRPA1, TRPC1, TRPC3, TRPC4, TRPC4AP, TRPC5, TRPC6, TRPC7,
TRPM1, TRPM2, TRPM3, TRPM6, TRPM7, TRPM8, TRPV1, TRPV2, TRPV3, TRPV4, TRPV5, TRPV6, TRRAP, TSLIG3A, TSLIG3B, TTC7A, TTN, TUBA1A, TUBA1B, TUBA1C, TUBA4A, TUBB, TUBB3, TUBB4B, TUBG1,
TUFM, TWF1, TXN, TYK2, U2AF1, U2AF2, UBA52, UBC, UBE3C, UBQLN2, UHRF1, ULK3, UNC45A, UPF1, USP10, USP19, USP39, UTP18, UTRN, VCP, VPS4A, WASF1, WASF2, WASHC4, WDR43,
WDR5, WEE1, XAB2, XPO1, XRCC5, XRCC6, XRN2, YBEY, YBX1, YES1, YME1L1, YTHDF2, YTHDF3, YWHAE, YWHAG, YWHAQ, YWHAZ, ZC3H18, ZC3HAV1, ZCCHC8, ZNF185, ZNF326, ZNF787

Gene set: CAMK2G
calcium/calmodulin-dependent protein kinase II gamma. The product of this gene is one of the four subunits of an enzyme which belongs to the serine/threonine protein kinase family, and to the Ca(2+)/calmodulin-dependent protein kinase subfamily. Calcium signaling is crucial for several aspects of plasticity at glutamatergic synapses. In mammalian cells the enzyme is composed of four different chains: alpha, beta, gamma, and delta. The product of this gene is a gamma chain. Many alternatively spliced transcripts encoding different isoforms have been described but the full-length nature of all the variants has not been determined.[provided by RefSeq, Mar 2011] (NCBI Entrez Gene Database, 818)
Link: http://www.ncbi.nlm.nih.gov/gene/818
